# urinary bladder cancer

Organism: Saccharomyces cerevisiae S288C
Source: Alliance of Genome Resources disease annotations
Evidence codes: IEA electronic annotation; ISS sequence or structural similarity

An urinary system cancer that results in malignant growth located in the urinary bladder.

Associated genes (59):
- BI2 (cytochrome b mRNA maturase bI2): implicated via orthology, IEA based on MT-CYB (Hsa)
- BI3 (cytochrome b mRNA maturase bI3): implicated via orthology, IEA based on MT-CYB (Hsa)
- BI4 (intron-encoded RNA maturase bI4): implicated via orthology, IEA based on MT-CYB (Hsa)
- CAK1 (cyclin-dependent protein kinase-activating kinase CAK1): implicated via orthology, IEA based on CDK4 (Hsa) | marker via orthology, IEA based on Cdk4 (Rno)
- CDC21 (thymidylate synthase): implicated via orthology, IEA based on Tyms (Rno)
- CDC28 (cyclin-dependent serine/threonine-protein kinase CDC28): implicated via orthology, IEA based on CDK1 (Hsa)
- CDC5 (polo kinase CDC5): implicated via orthology, IEA based on PLK1 (Hsa) | marker via orthology, IEA based on PLK1 (Hsa)
- COB (cytochrome b): implicated via orthology, IEA based on MT-CYB (Hsa)
- DUN1 (serine/threonine protein kinase DUN1): implicated via orthology, IEA based on CHEK2 (Hsa) | marker via orthology, IEA based on Chek2 (Rno)
- ENO1 (phosphopyruvate hydratase ENO1): marker via orthology, IEA based on ENO2 (Hsa)
- ENO2 (phosphopyruvate hydratase ENO2): marker via orthology, IEA based on ENO2 (Hsa)
- ERR1 (phosphopyruvate hydratase ERR1): marker via orthology, IEA based on ENO2 (Hsa)
- ERR2 (phosphopyruvate hydratase ERR2): marker via orthology, IEA based on ENO2 (Hsa)
- ERR3 (phosphopyruvate hydratase ERR3): marker via orthology, IEA based on ENO2 (Hsa)
- EST2 (telomerase reverse transcriptase): implicated via orthology, IEA based on TERT (Hsa)
- GIS1 (histone demethylase GIS1): marker via orthology, IEA based on KDM4A (Hsa), KDM4B (Hsa)
- GTT2 (glutathione transferase GTT2): implicated via orthology, IEA based on GSTT1 (Hsa)
- HEM3 (hydroxymethylbilane synthase): marker via orthology, IEA based on HMBS (Hsa)
- HNT2 (bis(5'-adenosyl)-triphosphatase): implicated via orthology, IEA based on FHIT (Hsa)
- HXK1 (hexokinase 1): implicated via orthology, IEA based on Hk1 (Rno)
- HXK2 (hexokinase 2): implicated via orthology, IEA based on Hk1 (Rno)
- IPL1 (aurora kinase): marker via orthology, IEA based on AURKA (Hsa)
- JHD2 (histone demethylase): marker via orthology, IEA based on KDM5B (Hsa)
- MET12 (methylenetetrahydrofolate reductase (NAD(P)H) MET12): implicated via orthology, IEA based on MTHFR (Hsa)
- MET13 (methylenetetrahydrofolate reductase (NAD(P)H) MET13): implicated via orthology, IEA based on MTHFR (Hsa)
- MGT1 (methylated-DNA--protein-cysteine methyltransferase): implicated via orthology, IEA based on MGMT (Hsa)
- MHT1 (S-adenosylmethionine-homocysteine S-methyltransferase MHT1): implicated via orthology, IEA based on MTR (Hsa)
- MIH1 (putative tyrosine protein phosphatase MIH1): implicated via orthology, IEA based on CDC25A (Hsa) | marker via orthology, IEA based on CDC25B (Hsa)
- MLH1 (mismatch repair ATPase MLH1): marker via orthology, IEA based on MLH1 (Hsa)
- MRE11 (MRX complex nuclease subunit): implicated via orthology, IEA based on MRE11 (Hsa)
- MSH2 (mismatch repair ATPase MSH2): implicated via orthology, IEA based on MSH2 (Hsa) | marker via orthology, IEA based on MSH2 (Hsa)
- MSH6 (mismatch repair ATPase MSH6): marker via orthology, IEA based on MSH6 (Hsa)
- NGK1 (hexokinase): implicated via orthology, IEA based on Hk1 (Rno)
- NNF1 (MIND complex subunit NNF1): implicated via orthology, IEA based on PMF1 (Hsa)
- NPL3 (mRNA-binding protein NPL3): marker via orthology, IEA based on SRSF9 (Hsa)
- OLI1 (F0 ATP synthase subunit c): implicated via orthology, IEA based on ATP5MC2 (Hsa)
- PHB1 (prohibitin subunit PHB1): marker via orthology, IEA based on Phb1 (Rno)
- PKC1 (protein kinase C): marker via orthology, IEA based on PRKCA (Hsa)
- PMS1 (ATP-binding mismatch repair protein): implicated via orthology, IEA based on PMS2 (Hsa)
- RAD3 (TFIIH/NER complex ATP-dependent 5'-3' DNA helicase subunit RAD3): implicated via orthology, IEA based on ERCC2 (Hsa)
- RAS1 (Ras family GTPase RAS1): implicated, ISS based on HRAS (Hsa) PMID:28542158
- RHO1 (Rho family GTPase RHO1): marker via orthology, IEA based on RHOA (Hsa)
- RNR2 (ribonucleotide-diphosphate reductase subunit RNR2): marker via orthology, IEA based on RRM2 (Hsa), Rrm2 (Rno)
- RNR4 (ribonucleotide-diphosphate reductase subunit RNR4): marker via orthology, IEA based on RRM2 (Hsa), Rrm2 (Rno)
- RPH1 (Rph1p): marker via orthology, IEA based on KDM4A (Hsa), KDM4B (Hsa)
- SCH9 (serine/threonine protein kinase SCH9): marker via orthology, IEA based on AKT1 (Hsa)
- SMF1 (divalent metal ion transporter SMF1): implicated via orthology, IEA based on SLC11A1 (Hsa)
- SMF2 (divalent metal ion transporter SMF2): implicated via orthology, IEA based on SLC11A1 (Hsa)
- SMF3 (putative divalent metal ion transporter SMF3): implicated via orthology, IEA based on SLC11A1 (Hsa)
- SOD2 (superoxide dismutase SOD2): marker via orthology, IEA based on SOD2 (Hsa)
- SSA1 (Hsp70 family ATPase SSA1): implicated via orthology, IEA based on HSPA1A (Hsa)
- SSA2 (Hsp70 family chaperone SSA2): implicated via orthology, IEA based on HSPA1A (Hsa)
- SSA3 (Hsp70 family ATPase SSA3): implicated via orthology, IEA based on HSPA1A (Hsa)
- SSA4 (Hsp70 family chaperone SSA4): implicated via orthology, IEA based on HSPA1A (Hsa)
- TDA1 (protein kinase TDA1): implicated via orthology, IEA based on DAPK1 (Hsa)
- TEP1 (putative phosphatidylinositol-3,4,5-trisphosphate 3-phosphatase): implicated via orthology, IEA based on PTEN (Hsa), Pten (Mmu) | marker via orthology, IEA based on PTEN (Hsa)
- TOP2 (DNA topoisomerase 2): marker via orthology, IEA based on TOP2A (Hsa)
- UBC9 (E2 SUMO-conjugating protein UBC9): marker via orthology, IEA based on UBE2I (Hsa)
- YNK1 (nucleoside diphosphate kinase): marker via orthology, IEA based on NME1 (Hsa), NME2 (Hsa)

Further genes annotated to more specific terms (3):
ACT1, HSH155, CYC8

Identifier: DOID:11054
Synonyms: bladder cancer; bladder cancers; cancer of bladder; cancer of the bladder; malignant tumor of urinary bladder; tumor of the bladder
Parent terms: is a urinary system cancer; is a Urinary Bladder Neoplasm
Child terms with annotated genes: bladder carcinoma (5)
